DNAJC1 (Homo sapiens): relations recorded in MSigDB transcription factor motif sets

DNAJC1 has its expression controlled by ATF3; ELK1; ETS1; GABPB1; MECOM; MEIS1; MIF; REPIN1.